poly(A) RNA polymerase activity
Dictyostelium discoideum, Gene Ontology annotations

Catalysis of the reaction: ATP + RNA(n) = diphosphate + RNA(n)-3'-adenine ribonucleotide. The primer may be an RNA or DNA fragment, or oligo(A) bearing a 3'-OH terminal group.

Identifier: GO:1990817
Synonyms: polynucleotide adenylyltransferase activity; RNA adenylating enzyme; RNA adenyltransferase activity; RNA adenylyltransferase activity
Parent terms: is a adenylyltransferase activity
Aspect: molecular function
Evidence codes: IBA biological aspect of ancestor; IEA electronic annotation; ISS sequence or structural similarity

Genes annotated directly (6):
- DDB_G0295737 (PAP/25A-associated domain-containing protein): enables, IEA; IBA
- DDB_G0274847 (hypothetical protein): enables, IEA; IBA
- DDB_G0277055 (hypothetical protein): enables, IBA
- DDB_G0269718 (hypothetical protein): enables, IEA; IBA
- papA (poly polymerase): enables, IEA; ISS; IBA
- DDB_G0276203 (hypothetical protein): enables, IBA
